microRNA set: GO0005791 rough endoplasmic reticulum
Species: Rattus norvegicus
Database: miEAA, miRWalk GO mature

microRNAs (3):
- rno-miR-1-3p
- rno-miR-26a-5p
- rno-miR-34a-5p
